Transcription factor: ZNF837 (zinc finger protein 837)
Species: Homo sapiens
Database: TransmiR v3, ChIP-seq

Level 1: binding at a predicted promoter (3):
- hsa-mir-12136
- hsa-mir-4477a
- hsa-mir-8089
